Organism: Homo sapiens
Source: ChEA3 tissue library, ovary
Content: genes co-expressed with the factor in samples of this tissue

Co-expressed genes (300):
PFKL, ZSWIM4, PLXNA1, MLC1, COL6A2, ZNF513, PLEKHF1, LRFN3, SH3TC1, RIPOR3, RBBP8NL, ALG12, MGAT3, SLC6A8, EMC10, CHFR, TNFRSF25, LCNL1, SNX21, LFNG, SLC12A7, TMEM175, CLDN3, DSPP, RFX1,
JAG2, PTGER1, COL6A1, EFEMP2, ANP32CP, OVOL3, ZNF316, TCHH, RUNX1, LAMA5, CICP14, CRIPAK, LRP3, MUC5B, CLIP3, PRDM16, UCK1, FLG, KCNT1, ADGRL1, PALM3, BRD4, ESPN, LTC4S, ULK1,
GTPBP6, DGKQ, RUNX3, DIP2A, ITGB4, NCOR2, ZNF628, SUSD2, DTX2P1, ATN1, ZSCAN25, WFS1, PLEKHG5, ADAM8, ZIC1, TMEM150B, CC2D1A, FSCN2, GATD3, XXCOS-LUCA11.5, LRPAP1, MGRN1, IL4I1, LMX1B, INF2,
TPO, PHRF1, FBLN2, MIB2, ANKRD20A11P, DNAJC5, TNK2, DENND4B, PLXNB3, FZD10, CACNA2D2, TSPEAR, GPR146, DMWD, TMEM201, NCDN, GAK, DGKZ, CYP26C1, FOXK1, C1orf159, RHBDF1, ABCD1, SLC26A1, SIX5,
RPTOR, PEX10, ARVCF, INTS1, MOB2, SLC2A6, MYO9B, MRI1, KCNJ9, UNC5B, TBCD, ADRA2A, LBX2, HCFC1, EP400, METTL13, PCNX3, IDUA, SETD1B, TESK1, SLC34A3, PTPRU, EIF3FP1, H4C14, MICALL2,
CHST1, KMT2B, AQP12B, MC1R, AHDC1, ABHD16B, AKT1, RTEL1-TNFRSF6B, SNED1, AVPR2, ABCA2, PCGF3, LIMS2, ADRA2C, KCNJ12, MCF2L, PKN1, LCN8, LMTK1, FAM53B, TRIM46, TSSK1B, OSBPL7, GFOD3P, PRIMA1,
NPEPL1, NOTCH1, PKD1P1, CTDSP1, PASK, MN1, ATP13A1, CEL, BRF1, FGFRL1, ZNF71, VWCE, CELSR1, DMPK, SPTBN2, KCNQ1, HERC2, SECTM1, TMEM86B, TTYH3, GLI4, AC127070.1, ERF, ZNF568, PNMA6A,
PRR12, JMJD7-PLA2G4B, LENG8, CHERP, WDR6, VPS9D1, RILPL1, CFAP157, PNKP, ARFRP1, PGGHG, RBM38, CTD-2105E13.6, RNF224, CD276, CIMAP1B, GMPPB, CFAP410, ASPSCR1, HELZ2, UTP3, P2RY2, TNFRSF14, PTPN23, RENBP,
TAS1R1, SCNN1D, D2HGDH, PLCH2, SCAP, PRKCZ, LLGL1, ESCO1, SDK2, PIGQ, WNK2, KLHL25, TUBGCP2, NFIX, CH507-9B2.5, PVALEF, H2AC18, ANO9, EXD3, RP11-578F21.2, MADCAM1, RNASE10, TNFRSF1A, GPR17, NTN3,
TMEM129, PML, CCDC183, EHMT1, TPPP, WIZ, AMDHD2, TAB1, SKI, DOK7, RAI1, RNF44, IRAK1, SACK1F, HDAC4, ZBTB46, ANAPC5, NOXA1, KDM4B, SCRN2, YJU2B, DCAF15, ABTB1, CHPF, NOD2,
LRRC71, KLF2P3, TBC1D17, NACC1, TSC2, RAMP1, ENGASE, MED26, DDX12P, CASZ1, TMEM198, DIS3L2, MATCAP1, FCGBP, TET3, SLC19A1, CAPN10, ZBED1, TSPAN32, VEGFB, BCL9L, SPOPL, PDZD4, TLX2, PARP10,
NEURL4, ARHGEF11, WDR24, TBC1D22A, HDAC10, RP11-1212A22.1, VWA1, TOP3B, SBNO2, MYO15B, MEF2D, ACAP3, CACNA1B, UVSSA, MED16, GAA, ACACB, ZMIZ2, FAAP100, PWWP2B, URB1, GRK2, ZNF324, ACVR1B, ICOSLG

Transcription factor: PRDM15 (PR/SET domain 15)
